# brachydactyly type B2

Organism: Rattus norvegicus
Source: Rat Genome Database disease ontology annotations
Evidence codes: ISO sequence orthology

A brachydactyly characterized by hypoplasia/aplasia of distal phalanges, distal symphalangism, fusion of carpal/tarsal bones, and partial cutaneous syndactyly that has material basis in mutations in the NOG gene on chromosome 17q22.

Genes annotated directly (1):
- Nog (noggin): ISO from OMIM; ISO PMID:17668388; ISO from ClinVar PMID:25741868

Shown not to apply (1):
- Nog : no association, ISO PMID:22529972

Identifier: DOID:0110975
Synonyms: BDB2
Parent terms: is a brachydactyly; is a genetic disease
